# protein trimerization

Organism: Escherichia coli K-12
Source: Gene Ontology annotations
Aspect: biological process
Evidence codes: IEA electronic annotation

The formation of a protein trimer, a macromolecular structure consisting of three noncovalently associated identical or nonidentical subunits.

Genes annotated directly (1):
- cpoB (cell division coordinator CpoB): involved in, IEA

Further genes annotated to more specific terms (9):
- ompF (outer membrane porin F)
- cusC (copper/silver export system outer membrane channel)
- rraA (ribonuclease E inhibitor protein A)
- dcd (dCTP deaminase)
- dut (dUTP diphosphatase)
- hspQ (heat shock protein HspQ)
- dnaT (primosomal protein DnaT)
- pyrB (aspartate carbamoyltransferase catalytic subunit)
- ridA (enamine/imine deaminase, redox-regulated chaperone)

Identifier: GO:0070206
Synonyms: protein trimer assembly; protein trimer biosynthesis; protein trimer biosynthetic process; protein trimer formation
Parent terms: is a protein complex oligomerization
Child terms with annotated genes: protein homotrimerization (9)
